OR2T35 (Homo sapiens): relations recorded in curated interaction databases

OR2T35 interacts with BAG3 (BioGRID) [PMID 23824909]; CUL3 (IntAct/BioGRID) [PMID 21145461].